BL555 (TRIM28)
Homo sapiens, Harmonizome dataset NURSA Protein Complexes

Set type: protein complex
Association: protein-protein complex associations by identification of protein in complex recovered using IP-MS
Measurement: protein complex by immuno-precipitation followed by mass spectrometry

Genes (324):
AARS1, ACOT11, ACTB, ACTC1, ACTL6A, AHCY, ALDOA, ANLN, ANXA1, ANXA2, API5, ARHGAP1, ARHGEF2, ATG3, BAG2, BAZ1B, BPIFB1, CACYBP, CALR, CAPRIN1, CAT, CCAR2, CCT2, CCT4, CCT7,
CCT8, CDK9, CDSN, CHERP, CKAP5, CLASP1, CLASP2, CNN2, CNOT1, CNOT11, CNOT12, CNOT2, COPG2, CRAT, CSE1L, CTTN, DAXX, DCD, DDIT4, DDX17, DDX19A, DDX39A, DDX3Y, DDX5, DDX50,
DDX52, DDX6, DHX9, DIAPH1, DIAPH3, DMRTA1, DNAJA1, DNM2, DSG1, DSP, DYNC1H1, DYNC1LI2, EEF1A1, EEF1A2, EEF1B2P3, EEF1D, EEF1G, EIF2S1, EIF2S3, EIF3F, EIF3G, EIF3H, EIF4A1, EIF4A2, EIF4A3,
EIF4G1, EIF6, ELAVL1, ENO1, EPRS1, EXOSC6, FAM161A, FANCI, FASN, FEN1, FLNA, FNBP4, FUS, G3BP1, GAPDH, GATAD2A, GCN1, GSTK1, GTF2I, H1-3, HDAC1, HNRNPA1, HNRNPA2B1, HNRNPA3, HNRNPAB,
HNRNPC, HNRNPD, HNRNPH2, HNRNPH3, HNRNPK, HNRNPM, HNRNPU, HNRNPUL1, HRNR, HSP90AA1, HSP90AB1, HSP90B1, HSPA1B, HSPA1L, HSPA5, HSPA6, HSPA8, HSPB1, HSPD1, HUWE1, IGFBP3, ILF2, ILF3, INTS1, INTS4,
IQGAP1, KIF11, KIF23, KPNA1, KPNB1, LCN1, LDHA, LDHB, LDLRAP1, LMNA, LOC649201, LRP1B, LYAR, LYZ, MAGED2, MAP2K1, MAP2K2, MATR3, MKI67, MOB1A, MRPS31, MYH14, MYH9, NACA, NAT10,
NDRG1, NEFM, NELFB, NIBAN2, NONO, NPM1, NUCLEOLIN, NUDC, NUDT21, NUMA1, NUP153, NUP155, NUP205, OXSR1, PABPC1, PARP1, PCBP1, PCBP2, PDCD6IP, PDS5A, PDXDC1, PGK1, PHGDH, PLEKHG4, PNO1,
POLD1, POLDIP3, POLR1A, PPP1CA, PPP1CB, PPP1CC, PRDX1, PRDX2, PRDX6, PRKDC, PSAT1, PSMB5, PSMC6, PSME3, PTBP1, PUF60, PUM1, RACGAP1, RAD21, RAD21L1, RALGAPB, RANBP2, RASEF, RAVER1, RBBP4,
RBM10, RBM14, RBM25, RBM39, RBM4, RBM4B, RBM6, RBMXL1, RCN1, RFC1, RFC2, RFC3, RFC4, RFC5, RIF1, RIN1, RNH1, RPL10, RPL10A, RPL11, RPL13, RPL13A, RPL14, RPL15, RPL17P39,
RPL18, RPL18A, RPL19, RPL21, RPL3, RPL3L, RPL4, RPL6, RPL7, RPL7A, RPL8, RPL9, RPLP0, RPRD2, RPS2, RPS27A, RPS3, RPS3A, RPS4Y1, RPS6, RPS7, RPS8, RPS9, RRM2, RRN3,
RUVBL1, RUVBL2, S100A9, SAR1A, SEPTIN2, SEPTIN7, SERBP1, SERPINB1, SET, SF3B3, SFN, SFPQ, SHC1, SMARCA4, SMARCE1, SMC3, SNRPA, SNRPA1, SNRPB2, SNRPN, SRP68, SRRM2, SRSF7, SRSF9, STAT3,
STAT5A, SYCP1, SYMPK, TAF15, TARDBP, TCOF1, TGM3, THSD4, TKT, TMOD3, TOP2A, TOP2B, TP53, TRIM28, TRIP13, TRIP6, TUBA1B, TUBA3E, TUBB, TUBB4B, TXN, U2AF1, UBA1, UBAP2L, UBE2S,
UBE2Z, USO1, USP10, USP39, VAT1, VIM, VPS13A, VPS13C, WDR36, WDR5, WDR82, XPO1, XRCC6, YBX1, YKT6, YLPM1, YWHAB, YWHAE, YWHAG, YWHAQ, YWHAZ, ZNF407, ZNF532, ZNF687
